Gene set: IL-4 signaling Pathway WP1376
Species: Danio rerio
Database: FishEnrichr library WikiPathways 2018
Set type: genes taking part in a curated pathway

Genes (44):
- grk3 (G protein-coupled receptor kinase 3)
- socs1a (suppressor of cytokine signaling 1a)
- mapk3 (mitogen-activated protein kinase 3)
- il13ra1 (interleukin 13 receptor subunit alpha 1)
- badb (BCL2 associated agonist of cell death b)
- stat1a (signal transducer and activator of transcription 1a)
- spi1b (Spi-1 proto-oncogene b)
- grb2b (growth factor receptor bound protein 2b)
- pik3ca (phosphatidylinositol-4,5-bisphosphate 3-kinase, catalytic subunit alpha)
- mapk11 (mitogen-activated protein kinase 11)
- prkcda (protein kinase C, delta a)
- rps6kb1b (ribosomal protein S6 kinase B1b)
- pik3cd (phosphatidylinositol-4,5-bisphosphate 3-kinase, catalytic subunit delta)
- jak1 (Janus kinase 1)
- atf2 (activating transcription factor 2)
- rasa1a (RAS p21 protein activator (GTPase activating protein) 1a)
- elk1 (ETS transcription factor ELK1)
- fynb (FYN proto-oncogene, Src family tyrosine kinase b)
- prkcz (protein kinase C, zeta)
- bcl2l1 (BCL2 like 1)
- mapk14a (mitogen-activated protein kinase 14a)
- rela (RELA proto-oncogene, NF-kB subunit a)
- lck (LCK proto-oncogene, Src family tyrosine kinase)
- pik3r2 (phosphoinositide-3-kinase, regulatory subunit 2 (beta))
- ptpn6 (protein tyrosine phosphatase non-receptor type 6)
- pik3r1 (phosphoinositide-3-kinase, regulatory subunit 1 (alpha))
- ep300a (EP300 lysine acetyltransferase a)
- ptk2ab (protein tyrosine kinase 2ab)
- ncf1 (neutrophil cytosolic factor 1)
- cbl (Cbl proto-oncogene)
- prkci (protein kinase C, iota)
- jak2b (Janus kinase 2b)
- pawr (PRKC, apoptosis, WT1, regulator)
- prkd3 (protein kinase D3)
- stam (signal transducing adaptor molecule (SH3 domain and ITAM motif) 1)
- mapk1 (mitogen-activated protein kinase 1)
- src (SRC proto-oncogene, non-receptor tyrosine kinase)
- ptpn11a (protein tyrosine phosphatase non-receptor type 11a)
- il4r.1 (interleukin 4 receptor, tandem duplicate 1)
- irs1 (insulin receptor substrate 1)
- plcg1 (phospholipase C, gamma 1)
- inpp5d (inositol polyphosphate-5-phosphatase D)
- jak3 (Janus kinase 3 (a protein tyrosine kinase, leukocyte))
- nfkb1 (nuclear factor of kappa light polypeptide gene enhancer in B-cells 1)
